microRNA: mmu-miR-669m-5p
Species: Mus musculus
Database: DIANA-TarBase v9

Targets supported by HITS-CLIP (5):
Arl6ip1, Ssb, Ercc1, Taf4, Glg1
